# Liver (part 1 of 6)

Organism: Homo sapiens
Source: Enrichr library Jensen TISSUES
Set type: genes or proteins expressed in a tissue or cell type
Resource: http://tissues.jensenlab.org/

Genes (16261):
NEFM, CCL2, MCCD1, VSIR, RNF41, CDK5RAP2, CD163L1, ZNF514, ADISSP, EFL1, MEF2A, SLC25A21, FOXN1, CD52, PGBD5, CXCR5, STARD3, H3C10, WASHC3, NSUN6, ERCC3, ZBED11, AIFM2, CTBP1, CNGB1,
HSPB6, UBTD1, ZNF408, TOMM20, YY1, SH3BP5L, ARSL, PPIG, ABHD14B, FGF23, LGR5, EXOSC3, ARCN1, KPNA5, ABCG4, PLIN5, NRP2, NPY1R, IHH, PCLO, CIDEA, MPV17, MGST3, ZDHHC9, DHPS,
TDRKH, HMX3, CDK18, H2AC7, CLIC1, SDCCAG8, GAPDH, PHF14, PIGM, TP63, MSMP, VPS41, ABCD4, INSYN2B, ZIK1, MCFD2, KHDRBS2, TMEM168, FLT4, KCNJ13, SLC19A1, LRP4, GYS1, PRNP, TTLL7,
RND3, CKAP4, ANKRD33, MLH1, NAGLU, UPP1, ANO3, C4BPB, SYNE1, ITFG1, RASA4, PCCB, MCL1, SIAE, IRF2BPL, PLSCR2, SPATA45, RPL36AL, SUCLG2, MYOD1, ZNF804A, LLGL1, MRPS18B, HBB, BCL6B,
CUL2, CCDC89, CEACAM8, C9orf152, KRT2, CLEC14A, SLC2A3, DNAJC25-GNG10, LRRN4, SLC22A17, FOXN3, TMEM243, DNAJB4, TMEM160, AXL, DSC1, ADCY2, TSPO2, MTA2, RBMXL1, TIPARP, TAF5L, SLC4A8, SPIDR, SYT16,
BMP3, PAX4, LIPG, HMGN4, ZNF384, RASAL2, SLC9A7, TNFAIP2, CDK2AP1, PDCD2, LRIG2, RFC5, FCAR, SLC46A3, ZSCAN9, H2BC1, TRIM13, GET1, NOTCH1, CAND1, SLC20A2, HEPN1, DLG1, FGF16, PMVK,
CYP1B1, STK26, ZNF300, FAM131B, COX7B, NAPSA, CYRIA, CD48, TAX1BP3, SLC16A1, MSRB1, SLC38A12, DCAF12L2, MAFB, RAB19, GEMIN8, ANKRD34C, N4BP3, NPC1L1, ENTREP3, FICD, TBL1Y, ARHGEF15, NEDD8, RIMBP2,
CERS3, PCDH17, ZNF35, HOMER1, PRAMEF8, INO80E, GLIS2, POFUT4, AGK, CLDN15, CLIC4, MYF5, RFESD, MTNAP1, POC1A, APH1A, PSMB8, TGFA, KNCN, SLC39A1, RAB15, RUNX1T1, KIRREL3, ZNF786, KLHL17,
VAX1, POLG, SEM1, PDZRN4, TFG, FBXL7, TBC1D12, NPAP1, CRHBP, MTMR4, YP021, ALG3, CATSPER3, NTF3, RORC, HSH2D, LSMEM1, SUCLG1, PPM1H, TLR6, CATSPERE, TSSK2, ID1, NOS2, VWC2L,
PDE2A, BRMS1L, TSPOAP1, ZNF100, SCN11A, KLHL7, ZNF750, GIPC2, CALHM6, RDH14, SFRP5, STX17, ZNF516, ACVR1, MT-CYB, KCNH2, DESI1, SEMA6A, OR1K1, TSPY8, FBXO42, E2F3, UEVLD, AQP8, MAGOH,
ATPSCKMT, APOBEC3G, WDR45B, PLEKHA1, WNT7A, RASGRP1, STARD9, MOXD1, LRATD1, LOC100131514, UFM1, KIF2A, EIF4E1B, POLR2C, BIRC6, ANTKMT, ARHGAP39, GYS2, SPATA7, EIF4B, BHLHE23, EBI3, C8orf44, EOGT, AIFM3,
RAVER1, DOCK8, WDR87, NAA11, PGCKA1, MICAL1, MRO, FAM169A, DRC7, MAP3K6, ACLY, HPS6, ZNF541, GNAI3, NOPCHAP1, ZNF783, ZNF200, TAF13, SPG7, TMUB2, CPA3, RPL37A, JAG2, KIAA0753, MRTFA,
FOXA2, SCAMP3, NUPR1, CEP120, NR4A2, THNSL2, H4C6, LAMTOR4, IRGQ, TTC13, H2AC17, CPLX1, GGT1, TBC1D10A, ACSM4, ACTR2, ZSCAN22, OR10J5, FAM86B2, PLPP1, ETFB, DGCR6L, PLEKHM2, UHRF2, GLG1,
KIR2DL2, PLXNB1, TTLL8, RNF222, SLC30A7, FBXO9, SNRPD2, IFNGR1, CACNA1E, HGFAC, PJA1, ZBTB42, HORMAD2, NTMT1, TMEM266, SIDT1, XK, ARHGDIG, LPAR3, IRF2BP2, KCNJ4, BUD31, CYP4A22, PGLYRP1, TNFRSF12A,
EXOC6B, ZSWIM8, H4C3, TRIM65, UBAC2, SLC43A3, MYL6B, RUFY4, ARL16, NR1I2, FBXW2, APOL1, DMXL2, RBM23, DES, FAM180A, CASTOR3P, TRIAP1, AK5, ANKRD52, DYNLL1, NDUFS4, SPSB1, JKAMP, CA8,
ANK1, HSD17B6, LCP2, SS18L2, RTL8C, SLC7A2, LRRC10, PLOD1, GTF2I, GSS, FAM78A, MPHOSPH6, KHK, TEC, RSBN1, MTG1, ACTRT3, TENM1, ZNF211, ADAMTS1, ZNF616, JMJD4, HCN1, WASHC5, TMEM106C,
PBX1, PPP3CB, RDH12, SYNE2, LRRC38, PLXND1, IKBKE, SNX29, STMN3, SYT13, H1-10, MYBPC1, F13A1, DERL2, CCDC34, RTL4, MESD, IKZF2, PPRC1, OTUD7A, VGF, PJVK, CEACAM7, MAK16, PGAP6,
LYPD1, RFPL2, TGFB2, RNASEK, FOXI1, GRSF1, MSH2, PURG, MON1A, CEP72, DDR2, PHRF1, AGXT, CHLSN, ZNF492, AIFM1, CDX2, BPTF, OR10Q1, RRAGC, GIMAP5, MIS18A, MICAL3, NDUFAF8, USP48,
CARHSP1, RNF14, ZNF704, TYROBP, GPAT4, ITGA5, PLIN3, HCAR2, PITX3, MSI2, HSPB1, NBPF6, EMC8, CAGE1, NKX2-5, GNA12, ARL10, TOR1AIP2, CTF1, LL0XNC01-19D8, CPD, ZNF485, COX7A2, API5, VPS54,
RAD54B, MAEL, ZNF572, GUCY1A1, AGAP5, SHANK2, CFAP298, SLC35A1, DCN, ZCCHC14, PKDREJ, EPB41, HNRNPA3, SHISAL1, UGT2A1, STX3, ZNF688, TANC2, SLC9A6, SULT1C2, NKG7, FOSL1, CHSY1, ANP32B, RPRD1A,
SH2D3A, FAM151B, TRNAU1AP, ATXN10, OR4K17, GRPEL2, PLEKHS1, TMUB1, ZDBF2, MSRB3, PFDN2, ALKBH5, FSCN1, CLIC5, NOS3, NDUFB5, ZNF479, COMMD7, SLC12A4, KCTD12, TESK2, DPPA4, DNAI3, B8ZZR3, CTAGE9,
SLC25A32, LRRIQ3, KCTD19, KRTAP2-3, HKDC1, BAHCC1, SNRNP35, TMEM38A, RBM4B, MYO15B, PSMD14, MARCHF3, NOA1, TMC2, TMOD2, NLK, DAG1, OXT, TREML1, TNFSF15, TACR3, AMDHD2, DDI2, SRSF11, MEAF6,
ENPP3, CYP2U1, ADAMTSL2, UCHL3, SPART, ALYREF, ACSM5, TMPRSS13, KRTAP22-2, DRC10, ATRX, BCLAF1, ZNF668, LRRN3, DHX29, FOXA3, TRIM47, CCDC32, GALNTL6, CAMKK2, WHRN, TOR3A, DDX59, ELN, ORMDL2,
ZBTB3, CCDC28A, PAPOLB, PLEKHG2, B1AKH7, ISL1, UPRT, UFC1, ACTR8, WNT8B, DNAJB2, OR10A5, EMCN, AQP7, BEND7, MPZL1, TEAD1, C9orf57, UNC13C, NEUROD4, ZNF470, GPX7, PRR32, TWSG1, MTMR12,
MGAT4A, ADGRF2P, NLRP13, SLC7A6OS, FXR1, DNAAF9, MSC, EFCAB14, RBP5, CCDC12, ELP4, CCDC77, LAMC3, DHAS1, TCF25, TOX2, ZNF681, APAF1, GCNT4, PRR30, AMER2, MRPL48, CD247, SLC35A4, THTPA,
RPL27, DDIAS, TFAP2A, PCBP4, SHE, NDNF, DDX4, CAPNS1, JUP, SURF6, ZNF862, NFYA, ERLIN2, ABCC5, MCF2, WFDC2, BSDC1, FANCA, BCS1L, PRR3, ZNF792, TMCO6, WDR4, FAM169BP, C11orf24,
PDIA2, ZNF701, IZUMO1, TGS1, CLDN12, USP9Y, ESYT2, ANAPC10, B3GALT5, CASZ1, CFAP53, POU2AF1, MED31, COL27A1, RAB3B, OSBPL9, SEMA3A, THOC3, PJA2, CHST2, KIF21B, TMEM229B, POLR3A, KLHL22, MAMDC4,
SLC66A1, SH3BP2, IFI27L1, EP400P1, DMXL1, FLT3, NOXA1, RALGAPA2, YDJC, AWAT1, GLRX3, THYN1, FNBP1L, PAPOLA, ZSWIM1, SLC13A4, SASH1, LRG1, ITIH1, TNFSF4, FKTN, UBXN11, VSTM4, CSNK2B, ANO2,
COPS3, DTD1, CYLC1, GPR179, TEKTL1, FAR1, FBXO7, NLRC4, TMEM200C, GPR83, SLC37A2, RAMAC, CASP7, TMEM186, LIMD1, FOXS1, AKR1B10, GDF2, CCK, TCEAL7, ETFBKMT, RPUSD4, ASB15, MAP1LC3B, GFER,
RPL34, AK8, LIN7A, SPEG, YARS2, POLB, PLCD3, LUM, GREM1, LIX1, ERI1, GRM5, B4DNW2, OR7C2, MYO1C, ELFN2, TTBK1, FSCB, ACKR1, IL7, HECTD1, TMEM62, AKT2, ZNF513, UBE2R2,
SLC1A7, RNF128, GPR150, EEFSEC, NME1-NME2, URB1, C12orf57, TMEM86B, CNOT11, Q96NP5, MYCBP2, MAP1A, MYBPHL, ARHGEF3, CYTIP, HFE, PSMD7, PDXP, STRC, UQCRH, ZNHIT6, SAMTOR, POLI, OXNAD1, C11orf96,
CCDC102A, INTS1, TTC9C, TEK, FNDC3A, TRMT6, KCTD7, EFEMP1, LIG3, RIPOR3, CDK3, TLR9, EXOC1, APOBEC3C, TXNDC16, PTPRG, ADGRG7, SRP14, HOOK3, SLC25A28, ITPKB, REXO4, MKRN1, ZNF180, CNTN3,
STMN2, PTGES3L-AARSD1, TRMT9B, ROPN1B, CFL1, CLXN, NPIPB15, RYR2, LPA, YPEL2, CDKL4, GPC4, MICAL2, PNO1, CCDC142, FBXL3, NMU, CSF2RA, SELENBP1, OR1S1, DCTN6, HDHD2, IL17RC, C2CD5, CYP24A1,
VPS13A, NCBP3, FAM8A1, NOP2, XPC, OTOP3, ZFP14, SPAG1, SPRR4, CDC42SE1, OTP, CCNB1, RP9, NCSTN, YPEL3, SERPINA12, IL10RB, COL2A1, SPZ1, ST8SIA5, BROX, PHF6, ZNF699, TRPC1, NINJ2,
NR2F1, PTPRT, OR6M1, CARD6, MYL5, H4C4, SERPINF2, VNN2, FST, ANAPC13, IRF3, MYLK2, THAP7, NCEH1, ARL13A, TTYH1, QTGAL, OR4K15, SCNN1A, SRR, SPDYE3, SACK1E, BLOC1S2, METTL24, GAS2,
POLR1F, TEX29, SLFN11, RAPGEF4, NEIL1, WNT11, PNRC1, VWF, GABARAPL3, MAPKBP1, KLHL24, SLC4A10, EIF5A, FGF21, CRIM1, PLXNB2, ASB7, CLTB, RHPN2, PRSS48, CIAO1, TET1, RAMP3, EEF2K, XYLT2,
RPS19, ACAT1, VILL, GPX4, VANGL1, LARP4B, PAK1IP1, GCOM1, VHL, MST1R, FXYD4, CLEC4E, GABPB1, GRHL1, LUZP2, C9JYP6, INHBA, GPHRB, FIG4, C1GALT1, MT2A, JSRP1, DTL, CHTF8, HECA,
NAV3, MAK, MBD5, SNX14, ZFAND2A, PNPLA3, MTFR1L, SERPINB9, TMEM248, COBLL1, ZNF445, UCN3, ITPKA, PON1, WIPF2, GGT2P, RIN1, LRBA, CTDP1, SCMH1, NLRP7, KRT85, SPMIP9, CDH26, EGLN3,
VSTM2L, MUS81, OTUD3, PIK3R1, NPHP3, TRIM23, F8VRJ9, RHEB, CERS5, TSC22D1, PSME3IP1, HSD3B7, GRIN2A, PEAK3, SERPINA11, CHFR, HAX1, DHX58, MTO1, CUL5, SREK1, FLG, KRTAP13-1, SPHK2, WNT10B,
CLDND1, ATP2C2, SELP, IVD, ENTPD6, SLC38A7, PAXIP1, TECPR1, MAPK7, ATP1B4, ZNF747, EMC10, ELSPBP1, ANO8, GRK1, MAN2B1, MYPOP, GRM8, LRP2BP, SLC35F4, ZNF410, ZNF654, GALNT16, PCGF5, PLA2G15,
RPL27A, NEXN, HLA-B, MCM3, CCNA1, PAQR7, LAMTOR5, SRBD1, PABPN1L, WDHD1, DNHD1, ZNF318, POMT2, SSR4, WWP1, APEX2, MYBL1, KRT15, OGFOD2, CCDC159, GMCL1, DGUOK, METTL13, BARHL1, SHPRH,
SCYL1, CTSK, LZTS2, TLR5, APEH, CC2D1A, SRSF4, NXPH1, GRIK3, CNDP1, LAMB1, PNPO, NUP54, EIF4EBP2, CCDC160, UBE2M, TMEM177, DRC9, VXN, RRAS, PRRG2, LAMC2, SEBOX, ZNF648, SKIDA1,
RAD51AP2, TLR8, DGKH, FBXO24, MFN2, RGS19, CEMP1, BRD4, SNRPD3, EN1, DICER1, GPR155, PFN1, IL23R, ZNF664, ZSCAN5A, SLC1A1, MAP3K2, RGS12, GRK6, CLINT1, PRR23E, HYAL2, LRRC37A2, MOV10,
ATXN7L3, HAO2, TNFRSF11B, RASL12, PRR5L, CENPP, RFPL4A, TOB1, ARHGEF18, AQP6, RAB3GAP1, H3C6, LOC81691, B4GALT7, SUGCT, PRKN, SP1, OCM, TMPRSS6, ALX1, DNAJC19, CAPN6, SLAIN1, CD74, VRK1,
COMP, KIAA0232, SRSF2, HECTD3, GLIPR1, EXOC7, DTX3L, ARL4D, PSMD8, CFHR4, ZNF830, UBN1, RNF157, DMRTB1, WDCP, VCY1B, HCLS1, UBFD1, CCDC174, HSD17B12, CDCA5, CDK20, GLIPR2, KLC3, TPM4,
ZNF366, FER1L6, S100A12, KANSL1L, PLCZ1, U2SURP, PEPD, NUDT19, RBM41, GLYR1, PIANP, AKAP10, GLCE, AGFG2, VAV1, KRTAP2-2, ADGRG3, EXPH5, CCDC33, OAZ1, FZD7, AKR7A3, LOC100130015, DLG5, EMP3,
HAUS1, DARS2, TTC3, KMT2D, RDH13, RNF138, MRPL16, PIAS3, RHOQ, SCRN1, ARPC5, MECP2, EXOSC9, HAND1, BYSL, CYP26A1, RPRD1B, HFM1, ALPK2, CYP4F22, MAPK8IP2, TEX14, GALNS, RPL39, PRKG2,
G3BP2, IP6K1, AACS, LRCH3, STMN4, PIGN, CHST11, SLAMF8, CCDC183, RNF149, E7EPV4, PARP3, SNX21, ADGRV1, PCDH10, C4A, LPCAT2, KIAA0319L, TBL2, ZNF579, SNAI2, OGFR, CCDC141, FAM167A-AS1, TRPV6,
HSD11B2, NCOA5, SLCO3A1, PRUNE2, TDRD6, WWC2, ACRV1, FOXP2, CDS2, HMGXB4, PUS7, BICD2, AHCTF1, HMGB2, SLFN12L, CNTN4, PCK2, CDC45, DRC3, OR5A2, GCLM, AKAP6, D2HGDH, GSTT2B, CFAP47,
SLC12A5, OCIAD2, URGCP, KMT5B, NTRK1, GSE1, ZBTB35, TOMM70, MEPCE, XBP1, CFAP157, SYNJ1, CAD, TMX2, WSB2, PPIF, NUDT14, DYNLT2, ITGA9, RAB34, MAGEB4, PHF13, OR1L8, KLF14, DNAJC7,
ZMYND11, ARHGAP21, NUDCD1, NUCB1, CMC2, CNDP2, TRAM2, PLCH1, CEP78, USP8, RITA1, FIBP, A2A3Q1, GAREM2, KRTAP13-3, SLC28A1, CERS2, TRAF5, HES3, CAP1, GRAMD1A, ELL3, PPP2R5B, FAM135A, LIN28A,
LIMA1, ANPEP, BNIP3, RAD51C, COX6C, NDST3, SERPINB12, ATG14, HDLBP, TMEM183A, EIPR1, RC3H2, PARD6A, YI025, IFT56, E7ERG0, CASP6, KRTAP20-4, INSRR, TRUB2, LTK, AFAP1, SYF2, PEDS1, RC3H1,
PINK1, DOK3, GJB6, NAA40, MYCT1, DBP, MRPS26, WAPL, DCTN2, RIOK1, POP7, RAVER2, ZNF175, ITIH6, DSCR4, FOLR1, UBTF, GPRC5B, C1orf116, CFAP206, SIM1, AARS1, ADAM23, BIN1, PLA2G4E,
PDK3, C1orf87, NRARP, SLC25A22, ATP11A, ZNF708, LOC729974, IGF2BP2-AS1, SAMD5, HS6ST1, ARHGAP25, PTMA, TNPO1, EIF2AK3, GPX1, SNCA, LRRC75A, UBAC1, ARF3, ZNF789, RHOT1, SENP6, GFOD2, CNOT1, BIRC2,
ZNF454, KRTAP9-9, LRRC71, SIK1, TULP3, ZNF165, LATS1, MMP14, CD55, TDRD1, C17orf107, PRKCZ, ZNF280A, SLC22A25, ZNF521, SMURF1, SEPTIN7, NXPH3, SCCPDH, PLCB1, SELE, PLCH2, RPTOR, ZDHHC20, EIF3A,
RPS12, SULF2, EEF1AKMT2, ICA1L, PDE6B, ZC2HC1A, DNAJB8, ITPRIPL2, DHX8, GPI, SH3GL2, SYTL3, HTT, OLR1, CD37, PNPLA7, LYLDT1, C1QTNF6, CC2D2B, CSN2, TIMELESS, ABHD2, MAML3, FBXO5, ANP32A,
SMTNL2, C1QTNF7, SNTB1, OAS3, AGO4, FTSJ3, VPS13B, MT4, ZNF607, ZNF449, MYADM, CP, PAK5, HOXA9, KRT75, RBM12B, TAF8, ARMC10, SSR1, MBTPS2, RAPGEFL1, ARMH1, MED23, NIT1, ARL17B,
ABITRAM, SYT5, DCAF5, ESF1, SPAG5, MBD3L2, TERB2, NKRF, CXXC5, REPS2, RAD51, PMFBP1, SLC4A4, FBXO21, CYP4F2, TBC1D16, ERGIC3, SORT1, C18orf32, PABPC1L2B, ZHX1, FBXO25, TSC1, FAM174B, SLC9B1,
CA5A, UBXN2A, USP6NL, IGSF22, HOXC10, MFF, FAM163A, KIF1A, ZNF684, VMA22, PABPN1, ATP5F1D, CLCA1, CLEC1B, TRIM43, BSPH1, ZNF561, PRADC1, ZNF442, FABP4, IQSEC2, FXR2, AP3S1, TTC39B, PDIA3,
AIMP2, TMEM64, Q8N843, GPR37, GTF3C5, FIBIN, FAHD2B, PTPRC, TUBB2B, OGFOD1, NSFL1C, SERINC2, PTP4A3, KCNJ2, SLC35D1, PRUNE1, KDM4C, RASSF5, SH3YL1, DAB2, YAP1, LETMD1, H2AC20, STAT4, HIBCH,
CCDC120, H0Y5Z1, ELOVL6, IBA57-DT, DRICH1, LDB2, WDR83, AGBL4, MNS1, MYO10, TNS2, MFAP4, SDF2, CTXN1, SLC6A6, RNF32, SLC26A2, AMH, GON4L, VEGFA, ALS2CL, ZEB1, ZMYM5, CPSF2, ASNSD1,
STC2, HES6, SNX10, BAHD1, PODXL, CACYBP, ARF1, NOL4L, RHBDD1, INPP1, HMGCL, SERPINH1, FCER1A, RNASE2, CCL19, SRM, LINC02908, LIMS1, DPCD, ACP6, TBCB, C1orf50, CSNK1D, AHNAK2, DNAAF2,
CRYZ, PMPCB, CD63, FANCL, NUDT18, ZC3H11D, TBP, F3, NRBP2, BAG4, NEUROG1, ICAM4, NXPE2, MOCS1, DIP2C, PTPRM, MORN4, PARP2, ARGLU1, KBTBD7, ANKRD24, RRP9, ARTN, MORC4, IAH1,
ZNRF2, FLRT2, TIMM9, NMNAT3, TLR1, NTPCR, BBS12, NAA25, LOC101060440, TIPE2, SYNM, ZMIZ2, SFI1, ZNF256, EPS8, SLC35E2B, SMTNL1, MAIP1, TSSK3, TNFRSF11A, CSTF3, RRAGB, GTPBP2, KCNMA1, ANO7,
SPTBN4, FYCO1, S100A7, LSM2, HS2ST1, AKR1C2, KYNU, ST3GAL1, HYKK, DUSP5, MRTO4, ERMAP, CYP7B1, VPS13C, HSPA6, ADRA2C, PLGLB1, ARHGEF37, ZBTB16, TNRC6A, SLC66A2, PLA2G12B, NAA50, ING4, TMOD4,
RPS6KB1, MALL, SEC23IP, RGCC, ADGRE5, RPP40, CDT1, SOX12, SPATA32, DESI2, METTL4, LSAMP, ZFP1, SNX19, ADCY4, GATAD1, NPVF, FAM209A, SCG5, TGIF1, LITAF, KDM1B, B4GALNT2, TPPP2, HLA-A,
NOC2L, PNPT1, TAFA2, FOXO3, NCF1, CCL17, OTOS, SLC30A1, TCEANC2, GAS2L3, SMIM19, SUB1, PNMA6A, C15orf61, DNMT3L, ELP2, HSPA12A, PAM16, SULT1A1, IRF4, AKT3, INKA2, SMIM15, TMEM161B, KCNH6,
ETS2, TTLL13, SLC33A1, CHORDC1, PLCD1, EPAS1, IFNG, TAF1C, SULT1A4, DFFB, PER1, CIRBP, LSM5, LILRA5, KCNE4, RBPMS2, ECE1, ARHGAP28, POMZP3, GNRH1, TPRX1, LNP1, GLRA2, COPG1, IZUMO2,
RPL18, CNIH2, ZCWPW2, D3DNK7, AMD1, RETN, IL20RA, RFFL, OSCP1, MRPS34, TRAPPC14, CHGA, CMTR2, SLC16A14, RGP1, MAF1, PYURF, SMPD4, ANKEF1, CMTM8, MAPKAPK3, POLRMT, CTPS1, NME6, PPP4R3A,
P2RX5, RBBP9, NFATC3, MMP2, AP3B1, EVI5L, ILRUN, BRIX1, EZR, MED6, HINT1, FRMD4A, RALB, ADRA2A, OR5T2, TEX35, DNAJC5, GPR4, CAB39, TLE3, UBB, FNIP2, IFIH1, CEP19, HLA-DRB5,
SCOC, PDE8A, KIF20A, CFTR, GMPS, NNT, UBE2L3, OR10S1, PAXBP1, GPSM3, HNRNPCL1, ABHD14A-ACY1, GET3, PRR14L, CWH43, ACOT6, PHF21B, RALGDS, LDB3, NUP37, BUB3, GDPD2, SELL, PTPDC1, LONRF3,
DMC1, ZNF471, CREG1, PDZD2, GRPEL1, DMAP1, RNF113B, NEDD1, FOXK1, ARRB2, FMN1, HMMR, DCAF12, OR4A47, GALNT15, PLPPR5, XYLT1, UTP11, HEPHL1, ULK2, PCDH7, AP4B1, FGFR4, PTGDR2, ANKRD40,
FBXO31, SLC24A2, DYNLT1, FXYD6, SFTPD, NCK2, OR6K3, GPBP1, PON2, PWP2, SPATA31H1, ATG4C, FOXJ2, TRH, TSPO, MED13, MED14, ALDH1A2, AMPD3, MRPS22, CD302, NID1, SSH2, NGRN, KRCC1,
LGALSL, PAG1, ZFP62, THAP10, KLF12, MBD3L4, EBPL, HNRNPR, ULK3, SYNRG, SOX4, KCNN3, OR2A4, ROGDI, B3GALT2, MYO1A, FBXL17, PLEKHB2, ID4, HDAC1, COX7C, DNAJC2, SAP130, KIFC1, C16orf54,
CEP76, DYRK2, PNOC, FADS2, SAP18, CATSPERD, EBF4, KLRK1, ERICH6B, OLFML1, FAM167A, MT-ATP6, MRPS9, ASPSCR1, THEM6, ARL13B, CBX4, ZNG1A, Q9P1L5, ZPR1, NABP1, NEGR1, DCP2, GTF2H5, CAP2,
CDCA4, PRTN3, WIF1, ANKRD16, PRRT4, ZSCAN31, COL28A1, TNPO3, QPCT, PROM2, HSPA2, EPB41L4B, SETD4, PPOX, DAZAP1, ADA, ANGPTL5, GPR161, MYO6, ALPK3, CDC20, S100Z, DHRS9, SAMD8, IARS1,
LCE5A, ZNF710, ZNF7, METTL15, AASS, PPM1J, ZNF343, SRPRA, MRPL9, DEFB108B, EIF3B, GRAMD1B, ATG16L1, SDC2, ETFA, HSBP1L1, MESP1, SLFN5, WDR83OS, CYP2D6, GCFC2, NMRAL1, DUS1L, TRANK1, PKLR,
TBC1D3B, H2BC3, MFSD6L, FAM153B, RPA1, NRG2, DEFB104B, LTC4S, FANK1, CNPPD1, SPMIP8, KPNA7, ZFPM2, CASP1, CNNM1, RALBP1, DAAM2, ARPC3, SPDYE4, TANK, FGF17, TXNRD2, STAU1, PALM, PPIL2,
SUPT7L, ZNF268, SORBS2, DUSP11, GANAB, ATP1B3, MRPL55, CNN1, WFDC1, ZNF808, PAFAH1B1, AK2, SCAP, ADAR, CD4, LOC100288332, BGN, XKR9, EIF5A2, SAMD3, HEY1, H1-5, GSTA3, MAG, RRP8,
ZNF321P, TIMP3, DXO, SETMAR, HMGCS1, TCEANC, LYPLAL1, SDHC, GMNC, BSCL2, SPRING1, STIL, SAFB2, PPP1R18, OR14I1, PDCD7, LONP1, MARK1, UGT2A3, ULK4, GBP3, CRYBG1, BTN3A3, PRPF8, ZNF281,
MAP7D2, PPFIA3, TIMP1, RBMS1, RFTN1, GTPBP1, H4C11, COPS9, RAB5IF, GAL3ST2, RAB24, GTF2F1, THG1L, GLI1, TCEAL3, MXI1, PKIA, FLT1, PRSS50, SMIM2, SF3A2, MRC2, MPV17L2, GPR137, TRIM24,
LMTK2, LRP12, OR11A1, MYL1, ROBO2, F8WER4, GPR141, SAC3D1, CDRT15, GOLGA6D, ST18, PP2D1, CRLF1, UPF1, PCBD1, CRIP2, ZNF382, CARNS1, FZD1, RGS11, NEIL2, SMAP1, MTPN, NMUR1, CCKBR,
SSX5, LYVE1, ALAD, CARS2, MXD3, IGBP1, ATG16L2, NUBP1, GPR12, LRRC1, H3C4, COASY, RMI1, BARD1, CCDC92, LRP8, CCDC28B, CAPN5, SLC5A10, AREL1, OSBPL5, MAGI1, TMEM33, CCDC97, METTL22,
ZNF394, SCTR, GALNTL5, N4BP1, COXFA4L3, POLR2H, TSPYL4, CSPP1, RAB3D, GSDMD, MBOAT2, CDC27, HMOX2, CLN6, YIPF5, LMTK1, RHOBTB3, ISM2, CREB3L3, NDUFA3, NDUFS2, ENPP2, CLDN5, KRTAP9-2, SCML1,
ERBB3, ELAC1, CXCR2, GPD2, EPPK1, JOSD2, RHOH, R3HCC1, DNAJB14, UBE2V1, SCD, LMF1, ADIRF, ZSWIM7, RASSF1, MDM4, CD2, ZNF608, SNX11, DENND2A, PPBP, IL11RA, MT1H, CUL3, LRRC18,
TPM3, RPF1, PPA1, TLCD4, TMEM25, RASSF3, NDC80, BCL9, ADCY1, MAPK13, GSTCD, PEG10, SDHB, ERLEC1, PUSL1, SRD5A1, PIP4K2B, KRTCAP2, TFIP11, EEF1A2, MTF1, ZC3HAV1L, PAQR9, KRT9, IPO7,
TTC21A, PARD6B, ZNF254, FMR1, SCARB1, NR4A3, SAPCD2, KRTAP3-1, PIGQ, ERCC1, PBLD, PDGFC, PIRT, NR5A2, CHSY3, TSPAN8, RHBDD3, KLRC3, H4C9, PPM1A, PDE1B, XCL1, NIN, AMZ1, NLRX1,
PPP1R14A, ABCD1, EVA1C, FBXL18, DEPDC7, ATG4D, RGPD6, PHF2, ZNF703, MIR1-1HG, KCTD10, NEB, TMEM126B, FBXW5, SMARCA2, PCDH15, SARM1, ADAMTS4, GZMK, CASP2, CTDSPL, HOXB8, AQP11, ZNF208, PARVB,
AMBRA1, ATAD3A, CNP, ATOX1, NEURL1B, TGFBR3, DBH, GAL, TTC6, ATP1A4, ZNF236, PLRG1, DDB1, FILIP1L, VN1R2, ISYNA1, NLRP4, PTRH2, SPINK6, GPSM2, DCDC2, ATP2B4, HSD17B2, POLR2J, POM121L2,
ABI1, PCSK1N, ARK2C, HERC3, GLI3, PIK3CB, TBX18, HCFC1R1, TRAF1, DNAL1, GNB2, LRTM2, ARHGAP4, YBX1, TRIM21, SUSD4, COX6A1, MED4, KMT2A, ZNF267, EPB42, RRP1B, FLVCR2, ECT2L, TNS4,
PSMA2, MAP2K6, CARMIL1, LOC728741, RTL3, SLC29A3, ZG16, GET4, LINS1, EDARADD, BCHE, ERCC6L2, ATP2B1, TMSB10, BMPR2, MYCL, AGPAT3, RNF213, EEF1E1, LMX1B, PLIN2, EID2, C14orf39, BMP15, KRT6A,
OR4C15, RIN2, ARFGEF1, ASB18, CKLF, NRIP3, RNF19A, CASKIN2, PRMT5, RASGRP3, LOC101060698, EIF1B, IFNA21, SUCLA2, MYOZ2, WNT5B, RARS2, ICAM5, SWI5, NMI, MIEF1, ALX4, ACTN2, RGN, NSMCE3,
RNPEP, MOB3A, ATP11AUN, PODNL1, SH2D2A, CLP1, PLK2, PYGB, S100P, COL23A1, SNRPN, ARHGAP12, NUDT2, RBM27, PARS2, MSRB2, SPATA21, WDFY3, SLC44A5, RGMB, CLMN, STX1A, RWDD3, ANKRD7, ZSCAN21,
CDKN3, CCL15-CCL14, DENND1B, HIF1AN, CBX6, NPSR1, CDC42EP4, S100A4, PRLH, NUDT9, VARS1, TBC1D22B, NFKB2, SLC9D1, TTC9B, NRROS, OR2W3, MCU, DEFB1, USP20, AIM2, MPDU1, CLPB, SPMIP2, ALOX12,
CHADL, ANKLE1, TTLL5, LINC01549, PRDX1, XRCC5, ZNF544, LTAP1, ITPRID1, RPL35A, PYM1, PRKAR1B, MBD2, CHEK1, SLC25A27, SEL1L3, S100A11, CERS6, CCDC88A, TAS2R10, RPS6KA2, ASPRV1, ETHE1, POM121C, C19orf25,
MRPS18A, TFR2, SLC15A3, CPO, DCAF10, NSDHL, PACRG, TRPM3, TIMM13, TRIP13, GJD3, LENG8, RGS6, DIO1, SAP30BP, PAN3, PALMD, GNA15, DIPK2A, GSTT2, YJU2, LINC02902, KLHL29, CERS4, KLHDC4,
AGPAT1, SRPX, HYAL1, PPP1R16B, ZBTB47, TMC3, KLHDC9, USP49, SYNE3, CD164, ATP13A3, RMI2, DCUN1D1, SLU7, SPDYE1, CSNK1A1L, RORA, HHAT, CARF, TOP2B, SSNA1, PRH2, RTTN, CH25H, MBD1,
MPPE1, CDH23, GPX3, MBD3L5, TMEM52B, SRPK3, GSAP, RYR3, HSDL2, TBC1D17, SLC25A33, PHKA2, FAM149B1, CNTNAP1, EFCAB11, ANO1, TMEM59L, SNPH, MARK2, FGFBP2, ZNF609, TAS2R13, SERINC5, GTF2IRD1, H2AC16,
CLDN7, PLSCR4, TMEM88, ZNF81, FOXM1, TSLIG3C, GREB1, PAK4, CGREF1, ZNF41, ST20, IDH1, PDE7B, CPB1, GNPNAT1, AGA, CFB, OR13C3, GKAP1, TRIP6, SACK1G, GDF11, BOLA1, RASEF, CHCHD5,
RBP7, C1orf53, NUDCD3, YWHAE, CHTF18, PLEKHF2, SYS1, B3GAT1, GPKOW, MROH2B, RFXANK, MAP3K4, PAPSS1, OSBPL3, IDO1, CNTNAP3, EGFL8, FAM9B, NIPSNAP3A, ANKRD13C, RDM1, COMMD5, MPND, CRPPA, HMGCR,
MAST3, GASK1A, GPR84, HBEGF, ARPC4, KRT1, PLPPR4, MLC1, LSP1, KCNJ10, ZBTB24, RPS6KA3, NID2, RAB3A, TTC4, SETDB2, MCM9, SLC1A2, SMC5, FAM3B, CNOT9, ADGRB2, COXFA4L2, ELAVL4, NFYC,
AFG2A, SLC33A2, MYLK, ERBB4, ZNF487, BAZ2B, AP2M1, KIF3B, TXNL4B, MZT1, NLRP1, HMCES, DNAJC21, LRRC37A, ZC3H12C, PIP5K1C, CEP57, KDM5A, CYP1A1, RGS4, SERPINB10, TGFBR2, PIAS2, EIF2B1, GZMA,
F11, MRPL20, TENM2, CDC42BPB, INSIG2, SV2B, HMBOX1, ITM2C, INHBB, IL40, MAGED2, RNF187, ASB11, BBC3, KCNJ3, FRMD7, SNX8, CCDC39, RRAGA, KRT31, LRTOMT, RNF25, SIGLEC5, UROC1, DLGAP5,
GDAP1, YBEY, GPLD1, PIP5KL1, COL14A1, MEPE, AP1M1, TMCC2, ACADS, CPN2, ABCA7, MRPL35, SLC25A46, P4HA2, KCNQ1, TRPV4, EFHD2, IGSF6, CSDC2, DOCK4, MFSD1, NDUFA1, CRACR2A, ZNF57, ABCC12,
TOLLIP, ZC3H12D, ART5, EIF2AK1, PTPRJ, FOXD4L5, ZSWIM6, CISH, METAP2, ZNF354C, PHF5A, SCLT1, SMARCC1, GGTLC2, FILIP1, CNTNAP3B, RAD1, LMBRD2, BCL7B, GLS, SRXN1, PKHD1L1, TMEM126A, GK, TUBB,
C6orf120, SLC3A1, ZNF222, MUL1, ARPC1A, CDCA3, ITPKC, HIP1R, CXCL16, WASF3, BACE2, OPTC, PPA2, ZMAT5, ZFP36, ACTR1B, RAB18, EDA, PSAT1, SACK1C, GJD4, DDX60, EMB, NFIB, MT-ND6,
LDHB, KRTAP2-1, TYK2, RNLS, CASP5, DSP, ATAD1, TRAPPC8, CZIB, GALNT1, SELPLG, HNRNPUL2, KCNC2, CCL1, IFI44, F8WDT6, NT5C1A, NAMPTP1, RPL23, BIRC3, TRABD2A, CHRD, HBE1, TMEM61, EXOSC7,
EDDM3B, LOC100134091, NECTIN1, SPAG9, ACKR4, POTEI, MEF2C, PELO, NOTCH2, GLCCI1, LRP1B, DGKI, SMAD7, RNF186, EPCAM, SENP8, NOL11, NMRK1, CANX, ZNRD2, KCNA4, RYBP, ACY1, C1QTNF1, HOXD11,
CENPH, TMOD3, GADD45G, SLC5A1, WDFY1, NOL8, C6orf89, VWA5A, TSPAN13, CBLC, ADCK5, RBM15B, ELP5, RBMX, CDHR4, TMPO, IGHMBP2, PRR14, MARCHF7, TELO2, OMG, ERLIN1, KIAA1549L, KRTAP11-1, ZNF214
